Therapeutic Target Database, literature-reported target

Drugs by highest clinical status
Investigative: PMID24432909C8e (inhibitor); PMID22564207C25b (inhibitor)

Function: Acts downstream of EGFR, KIT, PDGFRA and PDGFRB. Acts downstream of EGFR to promote activation of NF-kappa-B and cell proliferation. May play a role in the regulation of the mitotic cell cycle. Plays a role in the insulin receptor signaling pathway and in activation of phosphatidylinositol 3-kinase. Acts downstream of the activated FCER1 receptor and plays a role in FCER1 (high affinity immunoglobulin epsilon receptor)-mediated signaling in mast cells. Plays a role in the regulation of mast cell degranulation. Plays a role in leukocyte recruitment and diapedesis in response to bacterial lipopolysaccharide (LPS). Plays a role in synapse organization, trafficking of synaptic vesicles, the generation of excitatory postsynaptic currents and neuron-neuron synaptic transmission. Plays a role in neuronal cell death after brain damage. Phosphorylates CTTN, CTNND1, PTK2/FAK1, GAB1, PECAM1 and PTPN11. May phosphorylate JUP and PTPN1. Can phosphorylate STAT3, but the biological relevance of this depends on cell type and stimulus. Tyrosine-protein kinase that acts downstream of cell surface receptors for growth factors and plays a role in the regulation of the actin cytoskeleton, microtubule assembly, lamellipodia formation, cell adhesion, cell migration and chemotaxis.
EC number: EC 2.7.10.2
Class: Kinase
Synonyms: p94-Fer; Tyrosine-protein kinase Fer; Tyrosine kinase 3; TYK3; Fujinami poultry sarcoma/Feline sarcoma-related protein Fer; Feline encephalitis virus-related kinase FER
Gene: FER
Target: Proto-oncogene c-Fer (FER)
